Organism: Homo sapiens
Source: Enrichr library Jensen TISSUES
Set type: genes or proteins expressed in a tissue or cell type
Resource: http://tissues.jensenlab.org/

Genes (15):
- CAMSAP1 (calmodulin regulated spectrin associated protein 1)
- CCDC120 (coiled-coil domain containing 120)
- CCDC33 (coiled-coil domain containing 33)
- FAM168B (family with sequence similarity 168 member B)
- IL17REL (interleukin 17 receptor E like)
- KCNF1 (potassium voltage-gated channel modifier subfamily F member 1)
- KIF13A (kinesin family member 13A)
- NDUFA9 (NADH:ubiquinone oxidoreductase subunit A9)
- OLIG2 (oligodendrocyte transcription factor 2)
- PRB2 (proline rich protein BstNI subfamily 2)
- SETBP1 (SET binding protein 1)
- SPMAP2 (sperm microtubule associated protein 2)
- SUMF2 (sulfatase modifying factor 2)
- TMC1 (transmembrane channel like 1)
- TMEM131 (transmembrane protein 131)

Gene list: cc1
